Zfp574 (zinc finger protein 574)
Mus musculus, DoRothEA, low-confidence levels D and E

Confidence scale: A (highest, curated) to E (lowest, predicted from motifs or co-expression)

Confidence E, positive mode of regulation (274):
1700003E16Rik, 2510039O18Rik, Aar2, Abt1, Adprs, Adrm1, Ahdc1, AI837181, Alkbh4, Ambra1, Amer1, Arfgap2, Asb6, Bahd1, Banp, Bap1, Bloc1s3, Bloc1s4, Borcs6, Brd1, Brd2, Brd4, Brf2, Brpf1, Bud13,
Carm1, Ccar2, Ccdc71, Ccdc97, Cdipt, Cdkn2aip, Cherp, Chst14, Chtf8, Clp1, Clptm1, Coil, Crebbp, Crkl, Cstf1, Cyb561a3, D17H6S53E, Daxx, Dda1, Ddx20, Ddx28, Dedd2, Dgcr2, Dhx30, Dhx8,
Dnttip1, Dpf2, Dusp7, Eefsec, Eid2, Eif1ad, Elavl1, Ep300, Ess2, Faf2, Fam193a, Fam222b, Fbrs, Fbxl14, Fbxo46, Fiz1, Ftsj3, Fxr2, Fzr1, Gcc1, Gid8, Gpank1, Gpatch3, Gpkow, Gpn2,
Gprc5c, Gsk3a, Gtf2f1, Hcfc1, Hirip3, Hnrnpa0, Hnrnpul1, Hnrnpul2, Homez, Hps6, Imp3, Inka1, Ints15, Ints5, Ip6k1, Irf2bp1, Isg20l2, Jagn1, Jmjd8, Kat5, Kbtbd4, Kctd2, Kctd21, Keap1, Khsrp,
Klhl26, Leng1, Lrrc47, Lsm14b, Mad2l1bp, Map1s, Mapk7, Med26, Mepce, Mettl13, Mfap1a, Mfap1b, Mief2, Mocs3, Mrfap1, Mrm2, Mrm3, Mrpl49, Mrps2, Msantd4, Mul1, Naif1, Ncoa5, Ncoa6, Ncor2,
Nelfa, Nelfb, Nfkbib, Nop53, Nr2c2ap, Nrf1, Nscme3l, Nudt16l1, Nup62, Paf1, Pars2, Pcbp1, Pdrg1, Phax, Phf23, Pias4, Pigs, Pnpla6, Pogk, Poldip3, Polr2c, Pop7, Ppp2r1a, Prcc, Prkar1b,
Prmt2ip, Prpf6, Prpf8, Prrc2a, Pygo2, Rab1b, Rab35, Rae1, Ranbp3, Raver1, Rbm15b, Rbm42, Retreg2, Rfx1, Ric8a, Riox1, Rnf113a1, Rnf113a2, Rnf25, Rnf26, Rnf40, Rpp38, Rpusd2, Rraga, Rtl6,
Sac3d1, Safb, Sart1, Scaf1, Scap, Sf3a1, Sf3a2, Sf3b4, Sgf29, Sin3a, Spata2, Srcap, Strip1, Stx5a, Supt4a, Tada2b, Taf6, Taok2, Tbc1d10b, Tbc1d25, Tbcc, Tbl2, Tecpr2, Terf2, Thap11,
Thap7, Tigd5, Timm29, Tmem109, Tmem115, Tmem165, Tmem186, Tmem203, Tmem222, Tob2, Trim28, Trp53rka, Trp53rkb, Tsen34, Tti2, Tusc1, Uba1, Ube2i, Ubiad1, Ubn1, Ubox5, Ubqln2, Ubtf, Upf1, Urgcp,
Usp19, Usp27x, Usp5, Vps11, Vps18, Vps72, Wdr82, Wiz, Xab2, Xrcc1, Zbtb39, Zbtb4, Zbtb45, Zbtb7a, Zc3h10, Zcchc3, Zdhhc24, Zfp213, Zfp263, Zfp282, Zfp296, Zfp317, Zfp319, Zfp398, Zfp408,
Zfp526, Zfp553, Zfp622, Zfp646, Zfp653, Zfp661, Zfp668, Zfp672, Zfp687, Zfp689, Zfp703, Zfp746, Zfp764, Zfp764l1, Zfp768, Zfp777, Zfp786, Zfp830, Zfy1, Zfy2, Znhit2, Zscan22, Zscan25, Zswim1
